Organism: Homo sapiens
Source: Probes & Drugs

Targets (4):
- F2 (coagulation factor II, thrombin): biochemical pActivity 4.75
- PRSS3 (serine protease 3): biochemical pActivity 8.56
- PRSS2 (serine protease 2): biochemical pActivity 8.56
- PRSS1 (serine protease 1): biochemical pActivity 8.56

Compound: PD169101
